ATF6B (activating transcription factor 6 beta)
Homo sapiens, RegNetwork

Targets (6):
MBTPS2 NFYC PHOX2A ATF6 DDIT3 MBTPS1
